Organism: Arabidopsis thaliana
Source: Gene Ontology annotations
Aspect: biological process
Evidence codes: IBA biological aspect of ancestor; IEA electronic annotation; IMP mutant phenotype

Genes annotated directly (2):
- ZIP12 (zinc transporter 12 precursor): involved in, IMP PMID:26306426; IEA; IBA
- ZIP9 (ZIP metal ion transporter family): involved in, IMP PMID:26306426; IEA; IBA

Genes annotated directly: involved in, IEA; IBA (11):
- IRT1 (iron-regulated transporter 1)
- IRT2 (iron regulated transporter 2)
- IRT3 (iron regulated transporter 3)
- ZIP1 (zinc transporter 1 precursor)
- ZIP10 (zinc transporter 10 precursor)
- ZIP3 (zinc transporter 3 precursor)
- ZIP4
- ZIP5 (zinc transporter 5 precursor)
- ZIP6 (ZIP metal ion transporter family)
- ZIP7 (zinc transporter 7 precursor)
- ZIP8 (miscRNA)

Genes annotated directly: involved in, IBA (5):
- IAR1 (ZIP metal ion transporter family)
- MTPA2 (metal tolerance protein A2)
- ZAT (zinc transporter)
- MTPA1 (Cation efflux family protein)
- MTPB1 (metal tolerance protein B1)

Genes annotated directly: involved in, IEA (5):
- AT3G12100 (Cation efflux family protein)
- HMA1 (heavy metal atpase 1)
- HMA2 (heavy metal atpase 2)
- HMA4 (heavy metal atpase 4)
- AT3G20870 (ZIP metal ion transporter family)

Further genes annotated to more specific terms (3):
AT2G04620 ZIP11 ZIP2

GO term: zinc ion transmembrane transport
A process in which a zinc II ion is transported from one side of a membrane to the other by means of some agent such as a transporter or pore.
Identifier: GO:0071577
Synonyms: zinc II ion transmembrane transport; zinc ion membrane transport; zinc transmembrane transport
Parent terms: is a zinc ion transport; is a monoatomic cation transmembrane transport
Child terms with annotated genes: zinc ion import across plasma membrane (3)
